Organism: Homo sapiens
Source: Harmonizome dataset HPO Gene-Disease Associations
Set type: phenotype
Association: gene-phenotype associations by mapping disease genes to disease phenotypes
Measurement: association by data aggregation

Genes (28):
- ACVRL1 (activin A receptor like type 1)
- ALMS1 (ALMS1 centrosome and basal body associated protein)
- ARHGAP31 (Rho GTPase activating protein 31)
- CC2D2A (coiled-coil and C2 domain containing 2A)
- CLDN1 (claudin 1)
- CTNS (cystinosin, lysosomal cystine transporter)
- DGUOK (deoxyguanosine kinase)
- DOCK6 (dedicator of cytokinesis 6)
- ENG (endoglin)
- EOGT (EGF domain specific O-linked N-acetylglucosamine transferase)
- F5 (coagulation factor V)
- GBE1 (1,4-alpha-glucan branching enzyme 1)
- GDF2 (growth differentiation factor 2)
- INPP5E (inositol polyphosphate-5-phosphatase E)
- JAK2 (Janus kinase 2)
- KRIT1 (KRIT1 ankyrin repeat containing)
- MPL (MPL proto-oncogene, thrombopoietin receptor)
- NOTCH1 (notch receptor 1)
- PIGM (phosphatidylinositol glycan anchor biosynthesis class M)
- PKHD1 (PKHD1 ciliary IPT domain containing fibrocystin/polyductin)
- RBPJ (recombination signal binding protein for immunoglobulin kappa J region)
- RECQL4 (RecQ like helicase 4)
- RPGRIP1L (RPGRIP1 like)
- SMAD4 (SMAD family member 4)
- TET2 (tet methylcytosine dioxygenase 2)
- TJP2 (tight junction protein 2)
- TMEM67 (transmembrane protein 67)
- UTP4 (UTP4 small subunit processome component)

Gene set: abnormality of the hepatic vasculature
An abnormality of the hepatic vasculature. (Human Phenotype Ontology, HP_0006707)
Link: http://compbio.charite.de/hpoweb/showterm?id=HP:0006707
